regulation of synaptic transmission, cholinergic
Danio rerio, ZFIN single-gene phenotypes, by affected structure or process

Any process that modulates the frequency, rate or extent of cholinergic synaptic transmission, the process of communication from a neuron to another neuron across a synapse using the neurotransmitter acetylcholine.

Identifier: GO:0032222
Parent terms: is a modulation of chemical synaptic transmission
Regulates: regulates synaptic transmission, cholinergic
Aspect: biological process

Genes whose perturbation gives this phenotype (3):
- aclya (ATP citrate lyase a): (decreased process quality) WT + MO1-aclya ZDB-PUB-150908-8
- atcaya (ATCAY kinesin light chain interacting caytaxin a): (decreased process quality) WT + MO2-atcaya ZDB-PUB-150908-8; (decreased process quality) WT + MO1-atcaya ZDB-PUB-150908-8
- chata (choline O-acetyltransferase a): (decreased process quality) WT + MO2-chata ZDB-PUB-150908-8
